CYSLTR1
Homo sapiens, Harmonizome dataset Pathway Commons Protein-Protein Interactions

cysteinyl leukotriene receptor 1. This gene encodes a member of the G-protein coupled receptor 1 family. The encoded protein is a receptor for cysteinyl leukotrienes, and is involved in mediating bronchoconstriction via activation of a phosphatidylinositol-calcium second messenger system. Activation of the encoded receptor results in contraction and proliferation of bronchial smooth muscle cells, eosinophil migration, and damage to the mucus layer in the lung. Upregulation of this gene is associated with asthma and dysregulation may also be implicated in cancer. Alternative splicing results in multiple transcript variants. [provided by RefSeq, Aug 2013] (NCBI Entrez Gene Database, 10800)

Link: http://www.ncbi.nlm.nih.gov/gene/10800
Set type: interacting protein
Association: protein-protein associations from low-throughput or high-throughput protein-protein interaction data
Measurement: association by data aggregation

Genes (1):
- CYSLTR2 (cysteinyl leukotriene receptor 2)
